structural molecule activity
Schizosaccharomyces pombe, Gene Ontology annotations

The action of a molecule that contributes to the structural integrity of a complex.

Identifier: GO:0005198
Parent terms: is a molecular_function
Child terms with annotated genes: structural constituent of ribosome (219); structural constituent of cell wall (1); structural constituent of cytoskeleton (5); structural constituent of nuclear pore (23); structural constituent of chromatin (11); protein complex scaffold activity (20)
Aspect: molecular function
Evidence codes: EXP inferred from experiment; IBA biological aspect of ancestor; IEA electronic annotation; ISO sequence orthology; ISS sequence or structural similarity; NAS non-traceable author statement; TAS traceable author statement

Genes annotated directly (11):
- atp20 (F0-ATPase subunit G): enables, ISS
- atp5 (F0-ATPase delta subunit atp5): enables, ISO
- atp6 (ATP synthase F0 subunit 6): enables, ISO
- atp7 (F0-ATPase subunit D): enables, ISS
- chc1 (clathrin heavy chain Chc1): enables, IEA; ISO
- qcr2 (ubiquinol-cytochrome-c reductase complex core protein Qcr2): enables, ISS
- sec13 (GATOR2-SEACAT complex/COPII-coated vesicle component/nuclear pore outer ring WD repeat protein Sec13): enables, IEA; IBA
- sec31 (COPII-coated vesicle-associated protein Sec31): enables, ISO; IBA
- tif471 (translation initiation factor eIF4G): enables, TAS PMID:12581158
- tim11 (F0-ATPase subunit E): enables, ISO
- tra2 (phosphatidylinositol kinase-like protein Tra2): enables, EXP PMID:31748520

Genes annotated directly: enables, IEA (7):
- clc1 (clathrin light chain Clc1)
- cop1 (coatomer alpha subunit protein)
- sec21 (coatomer gamma subunit Sec21)
- sec26 (coatomer beta subunit Sec26)
- sec27 (coatomer beta' subunit protein)
- sec28 (coatomer epsilon subunit protein)
- seh1 (GATOR2-SEACAT complex WD repeat subunit Seh1)

Genes annotated directly: enables, IBA (8):
csn1 isd11 pdx1 rpn6 rpn7 rpn9 spt7 vps25

Complexes and other annotated entities (1):
- Clathrin complex: enables, NAS PMID:40645175

Further genes annotated to more specific terms (278):
rpl3202, rpl502, rps5, spa2, pht1, hht1, rps1601, cul3, rps1702, rpl4101, cul4, mrpl15, rpl1902, ubi4, cpc2, SPOM_SPBC3H7.04, mrpl40, rpl801, rps502, rpl2702, rpl302, rps7, rps2202, pom152, rps102,
mug178, ste7, rps2602, nsp1, sws2, cnp1, ahk1, yml6, hhf3, rpl1602, rpl31, taf9, rpl8, rpl401, mrp17, rpp103, aco2, mrpl9, rpl44, rps1602, rps101, mrps12, rps23, rsm18, mrpl6,
rsm10, rpl2801, atb2, rsm27, SPOM_SPCC777.17C, rpl2401, nup44, mrpl39, mrpl31, mrpl16, rpl1701, rpl402, mrpl10, rpl3001, rpl6, arp10, rps901, nup40, rpl3402, rpl13, rps1402, nup189, rsm19, rpl3801, rpl2802,
rps2501, taf10, rps21, rpp102, mrpl23, mrpl12, rpl14, mrps9, mrpl3, bot1, ubi5, rml2, rps2302, rpl1702, rsm23, rpl1502, rpl2302, taf12, img1, rps2802, rap1, rsm24, rps403, rpl802, nup60,
rtc6, rpl4102, SPOM_SPBC16A3.14, rpl35A01, rpl2501, rpl4301, rps2401, mrp2, mrpl24, rps27, rpl2101, nup146, mrpl8, mrpl51, rpp203, mrp11, rpl39, rps2, rpl3401, tam9, mrpl37, nup132, hta2, rpl35A02, mrp51,
rpl1101, rpp202, rlp7, mrpl25, hfi1, rpl2001, rpl3601, rpl26, mrpl32, rps801, rps402, rpl2402, rps1101, nup82, cul1, rps802, rps2201, rps601, rpl803, rpl1802, arc2, alm1, mrp10, rpl3702, rpl901,
rpp101, rps401, img2, rpl1002, rps1501, rps1102, rps1001, rps2402, rpl2701, nup124, tpx1, rpl102, scd2, rpl2502, rps3, mrps8, rpl3802, rpp0, rps1802, mrps16, rps1401, mrps18, mrp21, hhf1, taf6,
nda3, rps602, rpl3703, nup155, rps1201, rpl1201, rps1801, rsm7, rps1202, rpl301, new15, rlp24, mrp49, rpl702, hhf2, rpl42, rpl1202, nup211, rpl15, rpl1603, rps2502, rps3002, mrpl20, rpl501, mrpl4,
rpl902, rpl2002, mrps17, rps1002, ubi2, ubi1, mrpl27, rpl29, taf5, rpl1901, mrpl28, rpl2102, rpl35, rpp201, arc4, nda2, nup97, act1, rpl3201, mrp4, rps1902, nup45, mrpl7, rpl4302, mrpl38,
rps001, htb1, rpl1601, nup85, nup186, mrpl33, rpl3602, mrps28, rps29, rps1502, rps1701, mrpl17, rpl22, ste20, nup184, mrp7, nup107, rpl1102, nup131, rpl3002, mhr1, hht3, mrx14, rps002, rps20,
rpl101, ubi3, cdc11, hht2, mrpl22, rps1901, hta1, var1, npp106, mrp20, rps2601, nup120, rsm25, mrpl35, isp3, mrp5, mrpl19, rpl1001, rpl2301, rsm1, mrpl1, rpl1801, nam9, rps2801, rps902,
mrpl44, rps13, rps3001
